Organism: Xenopus laevis
Source: Gene Ontology annotations
Aspect: cellular component
Evidence codes: IEA electronic annotation; ISS sequence or structural similarity

Genes annotated directly (4):
- ago2.L (argonaute 2, RISC catalytic component L homeolog): part of, ISS
- dhx9.L (DEAH-box helicase 9 L homeolog): part of, ISS
- tarbp2.L (TARBP2 subunit of RISC loading complex L homeolog): part of, IEA; ISS
- tarbp2.S (TARBP2 subunit of RISC loading complex S homeolog): part of, IEA

GO term: RISC-loading complex
A trimeric protein complex required for the formation of a mature RNA-induced silencing complex (RISC). In humans the complex is composed of the endonuclease Dicer (DICER1), TRBP (TARBP2) and the Argonaute protein Ago2 (EIF2C2/AGO2). Within the complex, Dicer and TRBP are required to process precursor miRNAs (pre-miRNAs) to mature miRNAs and then load them onto Ago2. Ago2 bound to the mature miRNA constitutes the minimal RISC and may subsequently dissociate from Dicer and TRBP. This complex has endoribonuclease activity.
Identifier: GO:0070578
Synonyms: microRNA loading complex; miRLC
Parent terms: is a endoribonuclease complex
